Sneddon syndrome
Rattus norvegicus, Rat Genome Database disease ontology annotations

An artery disease that is characterized by onset of livedo reticularis in the second decade and onset of cerebrovascular disease in early adulthood and that has material basis in compound heterozygous mutation in the CECR1 gene (ADA2) on chromosome 22q11.

Identifier: DOID:13096
Synonyms: Ehrmann-Sneddon syndrome; idiopathic livedo reticularis with systemic involvement; livedo racemosa-cerebrovascular accident syndrome; livedo reticularis and cerebrovascular accidents; livedo reticularis, systemic involvement; SNDNS
Parent terms: is a artery disease; is a syndrome; is a cerebrovascular disease; is a vascular skin disease
Evidence codes: ISO sequence orthology

Genes annotated directly (1):
- Notch3 (notch receptor 3): ISO from ClinVar PMID:17879445
